Gene signatures from one study
Organism: Homo sapiens
Source: MSigDB 2026.2.Hs, chemical and genetic perturbations
Publication: Korkola JE et al., PMID 15870693

Male adult germ cell tumors (GCTs) comprise two major histologic groups: seminomas and nonseminomas. Nonseminomatous GCTs (NSGCTs) can be further divided into embryonal carcinoma (EC), teratoma (T), yolk sac tumor (YS), and choriocarcinoma (CC) on the basis of the lineage differentiation that they exhibit. NSGCTs frequently present as mixed tumors consisting of two or more histological subtypes, often limiting correlative studies of clinical and molecular features to histology. We sought to develop a molecular classifier that could predict the predominant histologic subtype within mixed NSGCT tumor samples. The expression profiles of 84 NSGCTs (42 pure and 42 mixed) and normal age-matched testes were obtained using Affymetrix microarrays. Using prediction analysis for microarrays, we identified 146 transcripts that classified the histology of pure NSGCTs samples with 93% accuracy. When applied to mixed NSGCTs, the classifier predicted a histology that was consistent with one of the reported components in 93% of cases. Among the predictive transcripts were CGB (high in CC), LCN2 (high in T), BMP2 (high in YS), and POU5F1 (high in EC). Thus, the expression-based classifier accurately assigned a single predominant histology to mixed NSGCTs, and identified transcripts differentially expressed between histologic components with relevance to NSGCT differentiation.

KORKOLA_CHORIOCARCINOMA
Genes predicting the choriocarcinoma (CC) of nonseminomatous male germ cell tumors (NSGCT). Source: Table 1S: CC not equal 0.
7 genes: XAGE3, CGA, LEP, LHB, CGB3, HSD3B1, TFPI

KORKOLA_EMBRYONAL_CARCINOMA
Genes predicting the embryonic carcinoma (EC) subtype of nonseminomatous male germ cell tumors (NSGCT). Source: Table 1S: EC not equal 0.
12 genes: DNMT3B, DPPA4, ESRG, HERC5, LNCPRESS1, MICB, NANOG, NLRP7, POU5F1, SEPTIN6, TERF1, UPP1

KORKOLA_TERATOMA
Genes predicting the teratoma (T) subtype of nonseminomatous male germ cell tumors (NSGCT). Source: Table 1S: T not equal 0.
41 genes: DNMT3B, MYCN, PIGR, CCNB1, LRRC17, SSPN, ZFP36, PLAT, JUN, MGP, FEN1, AGR2, EPS8, NUF2, MFAP4, MBD2, DPPA3, LIN28A, TRIM71, NFKBIZ, ZWINT, RUMY3, MRS2, CLDN6, COL14A1, CLIC6, CKS2, DCN, CDC20, TSPAN8, EHF, EGR1, EMP1, LCN2, CENPA, DLGAP5, HIC2, AURKA, MIR302A, MCM5, TM4SF1

KORKOLA_YOLK_SAC_TUMOR
Genes predicting the yolk sac tumor (YS) subtype of nonseminomatous male germ cell tumors (NSGCT). Source: Table 1S: YS not equal 0.
65 genes: APOA1, APOA2, B4GALT4, BMP2, C1R, C1S, C5, CCKBR, CDH2, CEBPD, CEP70, CHST13, COCH, COL4A6, CST1, CST4, CTSV, CYP26A1, DCN, EHHADH, EOMES, ERBB4, FLRT3, FOXA2, FRAS1, FYB2, FZD5, HACD1, HAS2, HMGA2, IPO5P1, LINC00261, LINC02387, LRRN1, LUM, MDK, MGP, MIR1915HG, MOK, NEK2, NMI, NRG1, OTX2, P3H2, PCDH10, PCDH7, PDZK1, PLXNA2, PRTG, PTPN13, RAB17, RASSF10, ROR2, SALL1, SHISA2, SLC2A3, SLC5A9, SMARCA2, SOX17, SRGN, TMT1A, TRIM22, TTN, VANGL1, VTN
